obsolete D-amino acid metabolic process
Candida albicans SC5314, Gene Ontology annotations

OBSOLETE. The chemical reactions and pathways involving D-amino acids, the D-enantiomers of amino acids.

Identifier: GO:0046416
Synonyms: D-amino acid metabolism
Aspect: biological process
Evidence codes: IEA electronic annotation

Genes annotated directly (3):
- DAO1 (Dao1p): acts upstream of or within, IEA
- DAO2 (Dao2p): acts upstream of or within, IEA
- IFG3 (Ifg3p): acts upstream of or within, IEA
